GO term: N-acylmannosamine kinase activity
Species: Gallus gallus
Database: Gene Ontology annotations
Description: Catalysis of the reaction: ATP + N-acyl-D-mannosamine = ADP + N-acyl-D-mannosamine 6-phosphate.
Identifier: GO:0009384
Parent terms: is a phosphotransferase activity, alcohol group as acceptor; is a carbohydrate kinase activity
Aspect: molecular function
Evidence codes: IEA electronic annotation

Genes annotated directly (1):
- GNE (glucosamine (UDP-N-acetyl)-2-epimerase/N-acetylmannosamine kinase): enables, IEA
